# RAB26

Organism: Homo sapiens
Source: miEAA, miRTarBase mature

microRNAs (2):
hsa-miR-335-5p, hsa-miR-421
